PLSCR2 (Homo sapiens): relations recorded in curated interaction databases

PLSCR2 interacts with AQP1 (IntAct/BioGRID) [PMID 32296183]; BSND (IntAct/BioGRID) [PMID 32296183]; COQ9 (IntAct/BioGRID) [PMID 32296183]; EP300 (BioGRID) [PMID 21988832]; FAM221B (IntAct/BioGRID) [PMID 32296183]; GNG13 (IntAct/BioGRID) [PMID 32296183]; HOXA1 (IntAct/BioGRID) [PMID 32296183]; LCE1A (IntAct/BioGRID) [PMID 32296183]; LCE3A (IntAct/BioGRID) [PMID 32296183]; LCE3E (IntAct/BioGRID) [PMID 32296183]; LCE5A (IntAct/BioGRID) [PMID 32296183]; LYPD1 (IntAct/BioGRID) [PMID 32296183]; OTX1 (IntAct/BioGRID) [PMID 32296183]; POU4F2 (IntAct/BioGRID) [PMID 32296183].